Organism: Homo sapiens
Source: ChEA3 tissue library, lung
Content: genes co-expressed with the factor in samples of this tissue

Co-expressed genes (300):
H2BC26, H2BC7, AF131216.1, SRGAP2B, AC005307.3, RP11-474G23.1, H2BC13, CALR3, CTB-60B18.22, AC145212.1, MIR1915HG, HAPLN2, TAF13, HJURP, H2BC15, RP11-96L14.8, H4C5, RP11-109L13.5, VSIG8, WDR70, TFAP2A, OR8B9P, RP11-49P4.7, CTD-2139B15.1, CT62,
H4C3, OR10AE3P, H3C8, H4C8, KIF4B, H4C16, ATXN7L2, KCNK15, PITX3, DHX37, UNCX, AC006486.9, H2AC11, DDX12P, RRP7BP, RBM15, DAP3, H2AC10P, TMEM217, EMG1, RAD51AP1, LRPPRC, ADRA2C, H2BC4, CRH,
ST7L, CDCA3, AURKB, EXOSC3, WDR43, ZNRF2P3, RTEL1, GBX2, ID3, SYCP2L, WDR4, MRPS30, BOLA2P1, GPHN, AC006538.4, TRMT11, ACAD9, PTCD3, UBE2C, BRME1, RCC1, OTP, RP11-977G19.10, H2AC3P, PMS2P4,
RBM39, SLC45A1, RP5-862P8.3, TROAP, RPS6KB2, DDX27, DNAAF19, LNP1, TEKT4P2, CCDC142, CTB-14A14.2, KHDC4, AC018712.2, VAX2, RP11-53M11.5, RP11-475E11.9, CKS1B, PUS1, MAGOHB, NUP35, ABCC11, MAP3K14, THUMPD2, PPAN, MYBBP1A,
IFT80, RP1-34B20.21, ADGRF3, MECR, UFSP1, DAMA-236L13.20, RBM19, ARHGEF39, TGIF1, AJM1, KLF2P3, RP11-1021N1.1, PDSS1, NOP2, RP11-77K12.1, RFC5, OTX1, HOXC11, C19orf81, GARIN5A, USP39, CCDC137, CCR10, CTPS1, ALG8,
AC141586.5, AC004987.10, RAD54L, WRAP53, ZNF786, USP21, TRIM45, RMND1, FOXD2, RFC3, PMS2, WT1, PHOSPHO2, NAGS, ANKRD63, GJB7, NUP155, NMD3, HOXD11, FBF1, RAD1, IQGAP3, MNAT1, TRAIP, MELK,
CIP2A, RP1-169K13.3, RP11-22B23.1, L3HYPDH, RPS21, FIGNL2, GPATCH2, IGF2BP3, PEX14, DDX31, PHF20, NUP43, DCUN1D4, PIBF1, GAPDH, SACK1D, RP11-262H14.5, RP11-33B1.1, AFG2A, XYLB, PSMD1, DNAJC11, CDCA2, CHTF18, NPY,
ZYG11A, HAUS5, SINHCAF, DBF4B, FANCD2, PAX3, AL121578.7, KCTD13, TFPI2, GDF9, RRM2, PPIL6, ZIC4, KREMEN2, ACTR3B, MORN1, PKMYT1, NOP58, H2AC15, TCHH, RNASEH1, DIAPH3, GFM1, HCG4P5, MEOX1,
ZBTB35, FAM117A, SDHAF4, MCM10, GATA4, UNC93B4, ATL2, RP11-849H4.2, ARL14, HROB, UBE2S, H2BC18, RNGTT, MYO19, RP1-313L4.4, SRBD1, PUS7, IGHMBP2, RTKN, PRKDC, THADA, OR8R1P, RP11-209A2.1, CDCA8, CDC6,
RP11-196G11.1, BAG4, C5orf34, RAD18, TATDN1, PMF1-BGLAP, PPOX, SAXO1, FBXO47, METTL1, SKIDA1, FOXL2, CCNC, AP1S3, AURKA, RP11-446E24.4, KLHL31, WDR3, RSRC1, BCL2L12, PMS2P1, UBE2T, FAM110B, TDRD5, ISL2,
KLF14, CCDC140, MYPN, PFDN6, ZNF586, ZIC1, ITFG2, CEP152, TIGAR, TEDC1, HOXC13, TIAL1, FAF1, TMEM41B, TMEM79, ZFP64, DCAF8, RSPH6A, CTD-2583A14.10, NCAPG2, NDUFC2-KCTD14, FANCG, MSH2, ABC7-42418200C9.1, KIFC1,
NOL10, NKX2-8, USF1, POLQ, DAW1, DDX52, CLPB, CLTA, RP5-874C20.8, GPR19, AC083899.1, MCIDAS, BUB1, CPEB1, SMG5, CLNS1A, RP11-613H2.3, DLGAP5, NDOR1, ARMH4, FANCL, CROCCP2, LARS2, FANCA, FGF18

Transcription factor: TFAP2C (transcription factor AP-2 gamma)
